Organism: Canis lupus familiaris
Source: Gene Ontology annotations
Aspect: biological process
Evidence codes: IEA electronic annotation

Genes annotated directly (2):
- GATA6 (GATA binding protein 6): involved in, IEA
- MESP1 (mesoderm posterior bHLH transcription factor 1): involved in, IEA

Further genes annotated to more specific terms (1):
- NOTCH1 (notch receptor 1)

GO term: cardiac vascular smooth muscle cell differentiation
The process in which a relatively unspecialized cell acquires specialized features of a cardiac vascular smooth muscle cell. A cardiac vascular smooth muscle cell covers the heart vasculature and lacks transverse striations in its constituent fibers.
Identifier: GO:0060947
Synonyms: heart vascular smooth muscle cell differentiation
Parent terms: is a cardiocyte differentiation; is a vascular associated smooth muscle cell differentiation; part of coronary vasculature development
Child terms with annotated genes: cardiac vascular smooth muscle cell development (1)
